Dsl1/NZR complex
Canis lupus familiaris, Gene Ontology annotations

A multisubunit tethering complex, i.e. a protein complex involved in mediating the initial interaction between vesicles and the membranes with which they fuse, that is involved in trafficking from the Golgi apparatus to the ER. In Saccharomyces cerevisiae the Dsl1p complex contains Dsl1p, Tip20p, and Sec39p.

Identifier: GO:0070939
Synonyms: Dsl1p complex; NZR complex
Parent terms: is a vesicle tethering complex; is a endoplasmic reticulum protein-containing complex
Aspect: cellular component
Evidence codes: IBA biological aspect of ancestor; IEA electronic annotation

Genes annotated directly (3):
- ZW10 (zw10 kinetochore protein): part of, IBA; IEA
- NBAS (NBAS subunit of NRZ tethering complex): part of, IEA
- RINT1 (RAD50 interactor 1): part of, IEA; IBA
